Phenotype: protein/peptide accumulation: abnormal (copper(II) sulfate)
Species: Saccharomyces cerevisiae S288C
Database: Saccharomyces Genome Database phenotype annotations
Parent terms: is a protein/peptide accumulation: abnormal

Genes whose perturbation gives this phenotype (1):
- RCK2 (serine/threonine protein kinase RCK2): null, classical genetics, increase in the fraction of nuclear Hog1p in the untreated null mutant, and further accentuated afte PMID:15341652
